Organism: Saccharomyces cerevisiae S288C
Source: Saccharomyces Genome Database phenotype annotations

Genes whose perturbation gives this phenotype (2):
- EMP47 (Emp47p): null, classical genetics PMID:26650540
- SSP120 (nucleobindin SSP120): null, classical genetics PMID:26650540

Phenotype: resistance to chemicals: absent (calcium(2+))
Parent terms: is a resistance to chemicals: absent
